# PAS complex

Organism: Homo sapiens
Source: Gene Ontology annotations
Aspect: cellular component
Evidence codes: IBA biological aspect of ancestor; IEA electronic annotation; IPI physical interaction

A phosphatidylinositol kinase complex that contains a phosphatidylinositol-3-phosphate 5-kinase subunit (Fab1p in yeast; PIKFYVE in mammals), a kinase activator, and a phosphatase, and may also contain additional proteins; it is involved in regulating the synthesis and turnover of phosphatidylinositol 3,5-bisphosphate. In mammals the complex is composed of PIKFYVE, FIG4 and VAC14. In yeast it is composed of Atg18p, Fig4p, Fab1p, Vac14p and Vac7p.

Genes annotated directly (3):
- FIG4 (FIG4 phosphoinositide 5-phosphatase): part of, IPI PMID:33098764
- PIKFYVE (phosphoinositide kinase, FYVE-type zinc finger containing): part of, IPI PMID:33098764
- VAC14 (VAC14 component of PIKFYVE complex): part of, IPI PMID:33098764; IEA; IBA

Identifier: GO:0070772
Parent terms: is a transferase complex, transferring phosphorus-containing groups; is a membrane protein complex; part of vacuolar membrane
